Gene list: ganglioglioma
Species: Homo sapiens
Database: Harmonizome dataset DISEASES Text-mining Gene-Disease Association Evidence Scores
Set type: disease
Association: gene-disease associations from automated text-mining of biomedical literature
Measurement: association by text-mining

Genes (68):
SYP, GFAP, FAM131B, ENO2, KIAA1549, LDB2, IDH1, MAP2, NELL2, GMFB, NES, CHGA, SV2A, NF1, TSC2, EHMT1, TP53, QKI, OLIG2, RBFOX3, CD34, FZD2, NF2, FTCD, RELN,
KCNJ3, NEU2, CSPG4, MON1A, SMUG1, TH, RPS6KA5, RPS6KA1, NKX2-2, BRAF, AGO2, CYSLTR1, CALB1, PTBP1, PDGFA, STK11, RLBP1, PTER, NEFL, RHEB, NECTIN1, MVP, TRPC1, SYN1, MTOR,
EP300, ROS1, CORT, CALM3, C1QBP, CALM2, CALM1, RPS6, CHEK2, PTEN, B3GAT1, ABCC1, F10, MYB, RAG1, CREBBP, CALD1, CDKN2A
